GO term: DNA replication proofreading
Species: Escherichia coli K-12
Database: Gene Ontology annotations
Description: Correction of replication errors by DNA polymerase using a 3'-5' exonuclease activity.
Identifier: GO:0045004
Parent terms: is a DNA repair; is a DNA-templated DNA replication maintenance of fidelity
Aspect: biological process
Evidence codes: IBA biological aspect of ancestor; IDA direct assay; IMP mutant phenotype

Genes annotated directly (4):
- polB (DNA polymerase II): acts upstream of or within, IDA PMID:1581388 | involved in, IBA
- dnaQ (DNA polymerase III subunit epsilon): acts upstream of or within, IMP PMID:6340117 | involved in, IBA
- rnt (ribonuclease T): involved in, IBA
- exoX (exonuclease X): involved in, IBA
